# amyotrophic lateral sclerosis type 18

Organism: Homo sapiens
Source: GenCC gene-disease validity submissions

Genes (1):
- PFN1 (profilin 1): moderate (autosomal dominant, Ambry Genetics); definitive (autosomal dominant, ClinGen) PMID:22801503 PMID:23141414; strong (autosomal dominant, Genomics England PanelApp); strong (autosomal dominant, Labcorp Genetics (formerly Invitae)) PMID:22801503 PMID:23141414; 1 more

Identifier: MONDO:0013891
